Organism: Homo sapiens
Source: Harmonizome dataset HMDB Metabolites of Enzymes
Set type: metabolite
Association: protein-metabolite associations by manual literature curation
Measurement: association by literature curation

Genes (34):
- APOA1 (apolipoprotein A1)
- APOA4 (apolipoprotein A4)
- APOA5 (apolipoprotein A5)
- APOB (apolipoprotein B)
- APOC3 (apolipoprotein C3)
- APOE (apolipoprotein E)
- CD36 (CD36 molecule (CD36 blood group))
- CEL (carboxyl ester lipase)
- CES1 (carboxylesterase 1)
- CETP (cholesteryl ester transfer protein)
- CPT1A (carnitine palmitoyltransferase 1A)
- CPT1B (carnitine palmitoyltransferase 1B)
- CPT2 (carnitine palmitoyltransferase 2)
- DGAT1 (diacylglycerol O-acyltransferase 1)
- DGAT2 (diacylglycerol O-acyltransferase 2)
- LIPA (lipase A, lysosomal acid type)
- LIPC (lipase C, hepatic type)
- LIPE (lipase E, hormone sensitive type)
- LIPF (lipase F, gastric type)
- LIPG (lipase G, endothelial type)
- LPL (lipoprotein lipase)
- MGLL (monoglyceride lipase)
- MOGAT1 (monoacylglycerol O-acyltransferase 1)
- MOGAT2 (monoacylglycerol O-acyltransferase 2)
- MOGAT3 (monoacylglycerol O-acyltransferase 3)
- MTTP (microsomal triglyceride transfer protein)
- P4HB (prolyl 4-hydroxylase subunit beta)
- PLB1 (phospholipase B1)
- PNLIP (pancreatic lipase)
- PNLIPRP1 (pancreatic lipase related protein 1)
- PNLIPRP2 (pancreatic lipase related protein 2 (gene/pseudogene))
- PNPLA3 (patatin like domain 3, 1-acylglycerol-3-phosphate O-acyltransferase)
- PNPLA4 (patatin like domain 4, phospholipase and triacylglycerol lipase)
- SLC27A1 (solute carrier family 27 member 1)

Gene list: TG(16:1(9Z)/20:3n6/22:6(4Z,7Z,10Z,13Z,16Z,19Z))
Link: http://www.hmdb.ca/metabolites/HMDB48829
